GO term: protein-lipid complex assembly
Species: Rattus norvegicus
Database: Gene Ontology annotations
Description: The aggregation, arrangement and bonding together of proteins and lipids to form a protein-lipid complex.
Identifier: GO:0065005
Parent terms: is a protein-containing complex assembly; is a protein-lipid complex organization
Child terms with annotated genes: plasma lipoprotein particle assembly (22); lipid tube assembly (3)
Aspect: biological process
Evidence codes: IEA electronic annotation; ISO sequence orthology

Genes annotated directly (1):
- Apoa4 (apolipoprotein A4): involved in, IEA; ISO

Further genes annotated to more specific terms (25):
- Abca1 (ATP binding cassette subfamily A member 1)
- Abca7 (ATP binding cassette subfamily A member 7)
- Acsl3 (acyl-CoA synthetase long-chain family member 3)
- Apoa1 (apolipoprotein A1)
- Apoa2 (apolipoprotein A2)
- Apob (apolipoprotein B)
- Apoe (apolipoprotein E)
- Apom (apolipoprotein M)
- Arf1 (ARF GTPase 1)
- Bin1 (bridging integrator 1)
- Cd36 (CD36 molecule)
- Cd36l1 (CD36 molecule like 1)
- Ces1d (carboxylesterase 1D)
- Cideb (cell death-inducing DFFA-like effector b)
- Dgat1 (diacylglycerol O-acyltransferase 1)
- Fabp1 (fatty acid binding protein 1)
- Fech (ferrochelatase)
- LOC134486712 (platelet glycoprotein 4-like)
- Lpcat3 (lysophosphatidylcholine acyltransferase 3)
- Mfsd2a (MFSD2 lysolipid transporter A, lysophospholipid)
- Mttp (microsomal triglyceride transfer protein)
- Sh3gl2 (SH3 domain containing GRB2 like 2, endophilin A1)
- Snx9 (sorting nexin 9)
- Soat1 (sterol O-acyltransferase 1)
- Soat2 (sterol O-acyltransferase 2)
